# external part of AOV

Organism: Mus musculus
Source: Enrichr library Allen Brain Atlas
Set type: genes expressed above or below the brain average in a brain structure
Resource: http://www.brain-map.org/

Up-regulated or higher (301):
Ctnna3, Ipo13, Magohb, Tssk2, Top2b, Sfrp4, TNFRSF10A, Bard1, Syt10, Bst1, Neu2, Ell3, Pacsin2, Pbx3, Pum1, Tfpi2, Bub1b, Tmem39b, Nphp1, Gp1ba, Ccl11, Zfp598, Tafa3, Fgfr4, Cdt1,
Trpm1, Dpp4, Derl3, Ankrd1, Ms4a13, Galntl6, Nup50, Cblif, Brcc3, Lhx9, Lama3, Pde6b, Gata2, Dlx2, Sema3c, Tnfsf8, Kif26a, Sntg2, Phf2, Radil, Plin1, Lgr4, Pycr1, Gpr61, Pdgfrl,
Col24a1, Rhobtb3, Dact1, Pitpnm3, Kank3, Cacna1d, Bivm, Naalad2, Gmpr, Phex, Gcnt1, Sebox, Fancl, Ppfibp1, Plekha2, Oxtr, Sall1, Otoa, Tnpo1, Stk11ip, Ciao2a, Inhba, Asb12, Stxbp6, Vsig2,
Zfp488, Slc12a1, Golga4, Fam20c, Sarnp, Exosc2, Cytip, Dll1, C1ORF52, Ncor1, Lrrc55, Pan3, Trim42, Cdc25c, Sag, Alox15, Cyp20a1, Gltpd2, Unk, Wdhd1, Kcnh5, Cd300a, Ccno, Csdc2, Cimap1c,
Sox4, Itga1, Lrrc63, Pgap1, Tek, Rab8a, Adhfe1, Rad17, Garin5b, Ablim3, Lcn2, Ndst4, Alk, Pate2, Pbk, Ust, Cic, Otos, Fam111a, C16ORF95, Chsy1, Slc12a9, Cpa6, Tsc2, Zfp516,
Cd37, Trim55, Fcrla, Sertad4, Abcc12, CALML5, Gsx1, Cdc42ep1, Fstl5, Figla, Prokr2, Prpsap1, Lgr6, Capn6, Igsf3, Rasa2, Birc3, LOC102723899, Lgr5, Crb1, Shkbp1, Izumo1r, Commd1, Gpr50, Ccdc116,
Smarcad1, Zfp202, Rgr, Sox9, Dclk2, Cdhr1, Stat5b, Serinc5, Prim1, Brpf3, Otop2, Ehf, Ano6, Gen1, Lrp2, Adamts5, Psapl1, Spata16, Bhmt2, Gdpd5, Rac2, Adamts19, Mbd4, C15ORF41, Ptgr1,
Bambi, Zfp503, Mcph1, Zfat, Spns3, Kmt5c, Eya3, Bace2, Ntn3, Lypd5, Cpne8, Il1rn, Hoxa10, Bpifa1, Nup107, Tshz1, Ankle2, Gng4, Fgf4, Zbtb12, Tmtc3, Pold3, Pnpla1, Nmb, Nfatc2,
Zfp689, Papss2, Runx1t1, Ankrd23, Cacng5, Trat1, Dlx1, Uba7, Trip13, MZT2A, Cr2, Xrcc3, Snapc5, C10ORF76, Zdhhc13, Casp9, Tada2a, Slc16a3, Prdm6, Ankar, Ubd, C1ORF234, Ccdc88a, Asxl3, C1ORF162,
Plscr4, Drd3, Slc9a9, Arid1b, Cpb2, Map3k1, Klk9, Dcx, Csn3, Hk3, Snx24, Sp8, Vipr2, Dnajc24, Filip1l, Adra1a, Pnmt, C17ORF70, Ccdc57, Spag11b, Gatc, Lsm3, Gngt2, Hnmt, Mms19,
Ydjc, Sos2, Zscan12, Slc13a2, Prss27, Aurkc, Gprc5b, Stk38l, Slc30a1, Cidea, Htr7, Irf4, Alg8, Bpifb6, Slc22a3, Dclre1c, Pcbp3, Synpr, INS, Eef1d, Kcnb2, C11ORF96, Cntln, Hoxc8, Crisp1,
Klhl14, Eomes, Selp, Incenp, Zscan5b, Il20rb, Adam20, Evi2b, Npffr2, Dnmt3b, Metap1d, Slpi, Tigd2, Snupn, Ntf3, Txndc17, Inppl1, Mitf, Or10p1, Cask, Hspb3, Fam184a, Krt6b, Hepacam2, Trim40,
Yes1

Down-regulated or lower (300):
A1bg, Abhd8, Acad11, Acot13, Acsl1, Adamtsl4, Adgrl2, Aga, Agr3, Agrn, Agtpbp1, Akr1e1, Akr7a5, Aldh7a1, Ankrd13d, Arhgef15, Arl6ip4, Arl9, Armc9, As3mt, Ate1, Atg4b, Atl3, Atmin, Atp13a2,
Atp6v0e2, Atp6v1f, Atp8a2, Atp9b, Bcap31, Bend6, Btbd9, C11ORF74, C12ORF57, C16ORF70, C17ORF53, C4ORF33, C4ORF50, C7ORF43, Carmil3, Caskin1, Ccbe1, Ccdc136, Ccdc28a, Ccdc47, Ccdc61, Ccdc92, Ccndbp1, Cd34, Cd83,
Cdh18, Cenpw, Cep72, Cept1, Chat, Chid1, Chlsn, Chrna1, Cib2, Clasp2, Clic6, Cmtm4, Cnot2, Cog7, Cops3, Cox7a2l, Cubn, Cyld, Cyp26b1, Dab2ip, Dbp, Dctn4, Ddx31, Dgcr2, Dgkq,
Dhrs13, Dip2a, Dnajc18, Dop1b, Dpep3, Dus4l, Dvl1, Dync1li2, Dync2li1, Dytn, E2f3, Ecel1, Eci2, Eml2, Enpp5, Epha8, Ephb2, Ephb6, Erh, Etfa, Exosc4, Fam149a, Fam20b, Fbxo10, Fem1b,
Fgf9, fh, Flnb, G6pc3, Gabbr1, Galr1, Gas6, Gatad1, Ggct, Glp1r, Glra2, Gng3, Gnpat, Gpat4, Gpr108, Grid2, Grk2, Gsk3b, Gtf2h4, Ngb, Hdac8, Hdlbp, Hes7, Hmx3, Hsd17b11,
Hspd1, Ift46, Igfals, Il17f, Il33, Iqcg, Iqsec1, Irx1, Isyna1, Itm2b, Kcnab1, Kcnc4, KIAA1244, KIAA1467, Kidins220, Mpp1, Klf7, Klhdc10, Klhl22, Lag3, Lamtor2, Lmtk3, Lrpprc, Ltbp3, Lypd6,
M6pr, Maea, Mafk, Maob, Map3k8, Map4k2, Mark4, Med28, Megf11, Miga1, Minpp1, Mpi, Mpst, Mrpl35, Mrps34, Msto1, Mtch1, Myadml2, Naxe, Ndst2, Ndufb2, Ndufs8, Nectin2, Nenf, Nlrc3,
Nmnat2, Npas3, Nr2e3, Nrbp1, Ola1, Oprl1, Otp, Otx2, Paip2, Parn, Pars2, Pcbp4, Pcdh7, Pcnx3, Pdcl3, Pdhx, Pfdn4, Phax, Pink1, Pir, Pisd, Plg, Plin5, Prodh2, Prr23a1,
Prrg4, Prss58, Psma6, Psmc2, Ptpn11, Ptprs, Pttg1, Ralgapb, Ranbp1, Rcan3, REG1B, Resp18, Rgn, Rgs8, Rhbdd1, Ric8a, Rnf115, Rnft2, Rnh1, Rpl26, Rpl37a, Rpl4, Rpl6, Rpl7a, Rpl8,
Rps16, Rps24, Rps28, Rps6, Rragb, S100a13, Sdf4, Sdhd, Sdk1, Sec16b, Sec61g, Sfxn1, Shc3, Six3, Slc1a6, Slc5a9, Slitrk6, Smpdl3b, Smtnl2, Smyd2, Sncg, Specc1, Spen, Spint2, Spns2,
Spock1, Ssr1, Sst, St8sia2, St8sia3, St8sia4, Stat5a, Stk35, Sucla2, Suclg1, Syce2, Syt4, Tafa5, Tas1r1, Tbc1d7, Me1, Tcf25, Tg, Tm4sf20, Tmbim1, Tmco1, Tmem126b, Tmie, Tmod1, Tmx2,
Tomm34, Tpd52, Trabd, Trmt112, Tsks, Tsku, Tulp1, Txn1, Ube2o, Ube2u, Ubfd1, Uck1, Umps, Usp33, Usp9x, Wbp2, Whrn, Wipf2, Wnt9a, Xrra1, Yju2, Zfp512, ZNF358, ZNF565, ZNF606
